GO term: box H/ACA snoRNP complex
Species: Rattus norvegicus
Database: Gene Ontology annotations
Description: A box H/ACA small nucleolar ribonucleoprotein complex located in the nucleolus that catalyzes pseudouridylation of ribosomal RNA residues. The complex is composed of four different core proteins that assemble onto a H/ACA guide RNA scaffold that identifies specific uridines in rRNA for modification during ribosome synthesis.
Identifier: GO:0031429
Synonyms: box H/ACA small nucleolar ribonucleoprotein complex; box H/ACA snoRNP pseudouridylase complex
Parent terms: is a box H/ACA RNP complex; is a nuclear protein-containing complex; is a catalytic complex; part of nucleolus
Aspect: cellular component
Evidence codes: IBA biological aspect of ancestor; IDA direct assay; IEA electronic annotation; ISO sequence orthology

Genes annotated directly (6):
- Nolc1 (nucleolar and coiled-body phosphoprotein 1): part of, IDA PMID:10679015
- Gar1 (GAR1 ribonucleoprotein): part of, IDA PMID:12446766; IBA; IEA; ISO
- Nop10l1 (NOP10 ribonucleoprotein like 1): part of, IBA
- Dkc1 (dyskerin pseudouridine synthase 1): part of, IDA PMID:10679015; IDA PMID:12446766; IBA; ISO
- Nop10 (NOP10 ribonucleoprotein): part of, IDA PMID:12446766; IBA; IEA; ISO
- Nhp2 (NHP2 ribonucleoprotein): part of, IDA PMID:12446766; IEA; ISO
